pindolol
Homo sapiens, DSigDB

Evidence: text mining of abstracts

Genes named with it (2):
- DDR2 (discoidin domain receptor tyrosine kinase 2): PMID 21034693, 20816996, 21609510, 21421022, 24940527, 24576790
- HTR4 (5-hydroxytryptamine receptor 4): PMID 20816996, 24972084, 21421022, 25035531, 21562484, 24940527
